Organism: Schizosaccharomyces pombe
Source: PomBase single-locus phenotype annotations

Genes whose perturbation gives this phenotype (2):
- alp13 (Clr6 histone deacetylase complex, chromodomain subunit Alp13/Eaf3): alp13delta (deletion, Western blot assay) PMID:27268234
- set2 (histone lysine H3-K36 methyltransferase Set2): set2delta (deletion, Western blot assay) PMID:27268234

Phenotype: normal histone H4-K20 monomethylation during mitotic G2/M phase
A cellular process phenotype observed during the G2/M phase of the mitotic cell cycle in which monomethylation of lysine at position 20 of histone H4 is normal (i.e. indistinguishable from wild type).
Identifier: FYPO:0008222
Parent terms: is a normal histone H4-K20 monomethylation during vegetative growth
